Pancreatitis, Chronic
Homo sapiens, DisGeNET, curated associations

UMLS: C0149521
Class: Disease or Syndrome

Associated genes (9):
- CPA1 (carboxypeptidase A1): score 0.63; CTD, GENOMICS_ENGLAND; 2 papers
- CFTR (CF transmembrane conductance regulator): score 0.50; CTD; 1 papers
- PRSS1 (serine protease 1): score 0.50; CTD; 1 papers
- SPINK1 (serine peptidase inhibitor Kazal type 1): score 0.50; CTD; 1 papers
- CTRC (chymotrypsin C): score 0.50; CTD; 1 papers
- PRSS2 (serine protease 2): score 0.49; CTD; 2 papers
- CEL (carboxyl ester lipase): score 0.37; CTD; 1 papers
- CELP (carboxyl ester lipase pseudogene): score 0.33; CTD; 1 papers
- PTHLH (parathyroid hormone like hormone): score 0.32; CTD; 1 papers
